abnormal attachment of spindle microtubules to kinetochore
Schizosaccharomyces pombe, PomBase single-locus phenotype annotations

A cellular process phenotype in which the attachment of spindle microtubules to the kinetochore during a mitotic or meiotic nuclear division is abnormal.

Identifier: FYPO:0000325
Parent terms: is a abnormal cellular process
Child terms with annotated genes: abnormal attachment of spindle microtubules to kinetochore during meiosis I (7); abnormal mitotic sister chromatid biorientation (6); merotelic kinetochore attachment (3); abnormal attachment of mitotic spindle microtubules to kinetochore (16); abnormal lateral attachment of mitotic spindle microtubules to kinetochore (1); abolished attachment of spindle microtubules to kinetochore during meiosis I (1)

Genes whose perturbation gives this phenotype (4):
- alp1 (tubulin-specific chaperone cofactor D Alp1): alp1-1315 (unknown, Not assayed or wild type, microscopy) PMID:17004072; alp1-t1 (unknown, microscopy) PMID:17004072
- dhc1 (dynein heavy chain, minus-end directed microtubule motor Dhc1): dhc1delta (deletion, microscopy) PMID:17561805
- dlc1 (dynein light chain Dlc1): dlc1delta (deletion, microscopy) PMID:17561805
- mto1 (gamma tubulin complex linker Mto1): mto1delta (deletion, microscopy) PMID:17881496

Further genes annotated to more specific terms (30):
- nuf2 (protein Nuf2)
- wee1 (protein kinase Wee1)
- cid12 (poly(A) polymerase Cid12)
- cdc13 (G2/M B-type cyclin Cdc13)
- fta1 (kinetochore protein fta1)
- ark1 (aurora kinase)
- dis3 (3'-5' exoribonuclease subunit Dis3)
- rad21 (mitotic cohesin complex non-SMC subunit Rad21)
- hrk1 (haspin-like kinase Hrk1)
- bir1 (survivin Bir1)
- nda3 (beta-1 tubulin)
- pds5 (sister chromatid cohesion factor Pds5)
- alp5 (chromatin-remodeling complex subunit Arp4)
- nsk1 (Clp1-interacting, microtubule plus-end binding Nsk1)
- psm3 (cohesin subunit Psm3)
- nup132 (nucleoporin, WD repeat Nup132)
- cnp3 (centromere protein)
- alp7 (kinetochore-associated protein Alp7)
- pdk1 (serine/threonine protein kinase Ppk21/Pdk1)
- bub1 (protein kinase Bub1)
- csm1 (microtubule-site clamp monopolin complex subunit Csm1/Pcs1)
- ndc80 (protein Ndc80)
- peg1 (CLASP family microtubule-associated protein)
- alp14 (microtubule polymerase alp14)
- klp5 (kinesin-8 family plus-end directed microtubule motor Klp5)
- clr4 (histone lysine H3-K9 methyltransferase (Suv39) Clr4)
- cnp20 (centromere receptor protein cnp20)
- eso1 (mitotic cohesin N-acetyltransferase/DNA polymerase eta Eso1 fusion protein)
- spc7 (outer kinetochore KNL network protein, KNL-1 family member, blinkin, Spc7)
- bub3 (mitotic spindle checkpoint WD repeat protein Bub3)
